Organism: Homo sapiens
Source: ChEA3 tissue library, lung
Content: genes co-expressed with the factor in samples of this tissue

Co-expressed genes (300):
ZNF525, ZNF468, ZNF702P, CTD-2245F17.3, ZNF544, ZNF813, ZNF681, ZNF43, ZNF761, ZNF93, ZNF844, ZNF766, ZNF85, ZNF765, ZNF736, ZNF714, PUS7L, ZNF675, ZNF677, ZNF528, ZNF480, ZNF426, ZNF793, ZNF124, ZNF571,
UBA6, ZNF562, ZNF880, TEX15, SYT16, ZNF665, ZNF543, TIAM2, ZNF432, ZBTB8B, ZNF717, ZNF841, ZNF610, ZNF713, CTD-2331H12.8, NNT, ZNF506, ZNF549, ZNF91, ZNF850, ZNF788P, AC156455.2, ZNF429, ZNF773, ZNF626,
TPM3P9, MTAP, ZNF845, ZNF585A, ZNF726, UGT8, ZNF273, ZNF667, AP005901.1, ZNF772, ZNF585B, CTD-2554C21.2, CPSF2, EIF4E, ZNF493, MAB21L3, ZNF808, RPS6KL1, GTPBP10, ZNF639, LRRC57, ZNF107, ATCAY, ZNF529, FER,
USP33, PDE12, DFFA, ZNF555, ZNF676, THUMPD1, PCDHB11, FRYL, ZNF347, KIR3DX1, RSPRY1, ZNF708, CFAP92, ZNF737, ZNF814, MTRFR, ZNF738, ZNF568, ZNF441, ADCY2, ZKSCAN3, DNTTIP2, SRD5A1, RP11-381O7.3, TSSC2,
ABRAXAS1, KCNB1, HELB, ZNF431, CEP97, METTL8, ZNF614, HINFP, ZNF826P, ACOT11, SNX29P2, ZNF519, ZNF613, GALR1, POLR1HASP, EFCAB11, CCDC122, CALN1, ELOC, ZNF154, SPC25, TPTE2P2, SCRN3, NANOG, XKR9,
PACRGL, ZNF891, PGM5P2, SHPRH, OPRM1, ANKRD30BP2, ZNF587, SDR42E1, TMEM192, ZNF829, TUNAR, DHODH, ZNF141, DYNAP, ZNF417, DRAXIN, HLA-L, TBC1D32, ALG10B, MGA, SHOC1, ZNF785, CFAP97D1, ZNF670-ZNF695, ZNF606,
CYB5R5, CCDC30, ANKRD20A19P, LYRM7, CNKSR3, CDKL5, FAM111B, STK3, FOXL2NB, ZNF727, CYP27C1, ZNF678, CHRNA7, MPV17L, ZSCAN30, RP11-308D16.2, PPIP5K2, UNC13C, ZNF548, CT45A8, RP5-1063M23.3, ZNG1F, KIAA1328, ZNF321P, DBT,
TMED8, ZNF470, RP11-646I6.3, RP11-307A17.2, RP11-153M7.3, POU6F2, TPTEP1, PDE6A, INTU, ZNF264, ZNF283, L2HGDH, GYG2P1, ATP9B, POU5F2, CEP43, CYP17A1, SLC5A12, BRIP1, ZNF530, CCDC144BP, BNIP3P24, LIPG, MMS22L, ZNF556,
ESCO1, FSIP2, ZNF8, AC008565.1, CCDC148, FIRRM, RP11-536C10.3, PCDHA4, ZNF674, EYS, AC024560.3, AVL9, TCAF2, RP1L1, RP11-526A4.1, TRUB2, ASB3, ZNF430, FRRS1L, CYP2E1, SHC4, SLC60A2, C12orf60, CCDC144A, SPINK9,
ZNF471, NXNL2, ACSM2A, ZNF560, FRG1HP, CCDC169, FAM221A, RP11-74M13.4, KIF6, RDH16, GADL1, ALG9, SLC44A3-AS1, MED17, SACK1F, THAP6, NIBAN3, NME7, MYLK3, BNIP3P22, ATP10B, FBXO24, APOL4, OPHN1, DELEC1,
RP11-47I22.4, TMEM212, LRRTM4, HTN3, RP11-9J18.1, LCLAT1, FAM228B, SLC9A7, ALG11, RGMA, ZNF225, ZNF169, SLC30A4, TMEM182, TYW5, MIPOL1, LINC02210, MGAT4C, DDHD1, RPS6KA5, MTPAP, OR13Z1P, RASEF, MCF2L2, GTF2IP12,
TBC1D8B, KIAA2012, POTEI, C4orf36, UNC80, TERF1, ZIK1, SPTLC3, ADAMTS16, TRPM3, SULT1B1, SCART1, ZNF257, INIP, AP002962.1, ODF2L, RP1-76C18.1, RP11-231P20.2, SLCO1A2, CRYBB2P1, ORC4, AGO3, MED9, ZNF99, FAM182B

Transcription factor: ZNF28 (zinc finger protein 28)
